ZNF503 (zinc finger protein 503)
Homo sapiens, ChEA3 tissue library, cervix

Content: genes co-expressed with the factor in samples of this tissue

Co-expressed genes (300):
ADGRL2, LSS, TBX15, RP1-290F12.3, ARMCX2, NXPH2, FBXO32, YAP1P1, COL3A1, CERK, GRM8, HTR2C, MFAP2, GGT7, COL4A4, HTRA1, DLX5, RP11-341D18.5, CACNA2D1, EDIL3, INSM1, PRUNE2, PGRMC2, CNR1, EN1,
BMF, SLCO1B1, PTX4, CDH2, HSPA8P4, NKAIN2, GGT4P, CH17-8C20.4, CDKN2C, EPHX1, FAM133A, FRAS1, SCARA3, C6, SLC10A4, GAS1, PLCXD3, CHST8, LAMA4, TMEFF2, HMX2, ROBO2, FSTL1, PGD, SLC35D3,
NELL2, ADAMTS3, ITGA11, SPINK6, LHX9, TRPC3, SHISA3, AGTR1, ACLY, TUB, TUSC1, AC009963.3, IGSF10, MXD4, COL5A1, ARSB, PROC, FLNA, RP1-85D24.3, NKAIN3, HS6ST3, MRC2, PITX2, FADS2, GLI3,
MEIS3P1, FAM13C, CA12, NKX3-2, ABL1, IGFL1P1, CRTAC1, DHCR7, NFATC4, SLC44A5, ZNF428, COL4A3, LDOC1, RP11-599B13.6, IKBKGP1, BMPER, TSHZ1, ECE1, PTMS, TSSK5P, EVA1B, DPY19L2P4, SASH1, SV2A, TSPAN3,
TMEM240, SSBP3, FZD1, CAVIN3, HDAC5, KHDRBS3, BX842568.4, NAP1L5, RP11-686D22.10, SHISAL1, SEMA3C, COPZ2, RP11-1267H10.2, GALNT1, SSC5D, FBN1, LRRC15, ACAT2, ADRA2A, RETREG2, SHISA4, INSIG1, CCDC185, MEF2A, GABRG2,
STAC2, C5orf46, SC5D, FAM89B, SREBF2, FOXO4, PLAGL1, ACKR3, ERVV-2, B3GNT9, SYNJ2, SLC2A12, HMX3, FBXL3, TNFRSF19, DPYSL3, DIPK2A, GLIS1, GULP1, VGLL4, MKX, APBB1, ZC4H2, FDPS, LMO4,
RP11-411B10.4, TPM2, EPHA3, AL138706.1, CXXC5, TKT, RP11-144O23.8, HNRNPUL2-BSCL2, ZNF703, INAFM1, CDIPT, TADA3, RP11-439M15.1, MZT2B, ITM2C, ADAM12, GOLPH3, RP11-434D2.10, ALDH3A1, AC013264.1, EHD2, CRLF1, ANO10, SCX, ATXN10,
SCT, SLC1A1, ADAMTS10, MVK, SNX12, C1orf198, AC015922.7, SCD, AFP, MEGF9, PGRMC1, PCDH7, SLAIN1, PABPC4L, BASP1, TNFRSF11B, DTX3, MAP3K3, GPC1, LRP11, ANO3, MAP1LC3A, LRRC24, RP11-125O5.2, SPSB1,
AC087350.1, HS3ST5, PCDHB4, RP11-27I1.6, CTBP2P4, RTL8B, TMEM74, CSDC2, MAP1B, FKBP9, GOLIM4, THRA, PBXIP1, TXNDC16, ERG28, CDKN1C, TWIST1, GNG11, SDF4, RPS6KA2, AXIN2, CNTNAP1, AZIN2, SERPINE2, NCDN,
PELI2, CCDC188, KLHDC8B, KANK2, RP11-347H15.3, PHETA2, NAT14, RP11-527L4.9, RP1-85D24.1, PIP4K2B, CHD3, NACC2, ENDOG, GGT2P, AC124312.1, TAS2R8, KCNT2, ANOS1, PCDHA1, ACAP3, NR2F1, WNT5A, CTTNBP2, PCDHAC2, TMEM97,
DPY19L1, P3H3, FN3KRP, G6PD, LOX, NQO1, VASN, GNG13, TGFB1I1, CAPN6, POU3F2, AKR1C4, RP11-927P21.7, DCBLD1, CABLES1, CUEDC1, CYP2A6, RPS27P16, C1QTNF3, CCDC107, DPY19L2, CCDC34, OLFML2A, NFIX, EID1,
WNT7B, RP11-574M7.1, A3GALT2, BMERB1, ZAR1, GPAT4, CLIC4, SQSTM1, PCSK9, NELFB, BX842568.2, CLCN3, CACHD1, MEGF8, SMPD1, TEAD2, RP11-72M10.4, UBXN6, SSTR1, PDF, DND1, RP11-361F15.5, NDNF, TIMP2, RP11-350J20.9
